Organism: Homo sapiens
Source: Enrichr library Rare Diseases AutoRIF Gene Lists
Set type: genes associated with a disease
Resource: https://amp.pharm.mssm.edu/geneshot/

Genes (118):
BOLL, PML, ANG, BCR, TTPA, FES, KY, HGF, CCL11, S100B, VEGFC, LAT, CFP, CD14, FASLG, SPINT2, CAD, NTS, PTX3, SERPINE1, DEFB4A, CEACAM5, CTSG, SAG, SLA,
CAPS, MAPDA, PALM, SPEG, ITCH, CASP1, TARS1, GAN, CD68, CIITA, IL10, CA2, POLI, INHA, MTOR, SOD2, TLE5, IVL, CXCL9, MEFV, IL17C, GPT, C3, MARS1, UST,
TANK, MARCO, GATA2, PIP, IL1B, PTMS, C2, NNT, CRP, KIT, HP, CCL5, STS, CLC, CAPS2, CAST, NAPB, UCHL1, SMS, C5, VEGFA, NLRP3, POMC, ICAM1, GAPDH,
IL6, GIP, CCL2, SRI, MAL, C6, PRKN, BAD, PTS, CD4, CIC, IL17A, SAA1, MAFF, AGTR1, CD2, LTA, NAIP, CD19, REN, GALE, CFH, FAS, NOD2, TPO,
BID, MICA, MAG, PDF, HMGB1, CD34, TNF, SOD1, TNN, TRIO, LPO, HBD, BORA, KEL, NPL, HPX, F2, CCL4

Gene list: Erysipelas
